# ZNF677 (zinc finger protein 677)

Organism: Homo sapiens
Source: ChEA3 tissue library, hematopoietic
Content: genes co-expressed with the factor in samples of this tissue

Co-expressed genes (300):
RP4-620F22.3, RP11-1396O13.1, FPGT-TNNI3K, AC007326.1, RPL10P14, CPAMD8, AMDHD1, RP11-586D19.1, SSTR2, CCDC66, NKAP, SAG, AKR7L, SCRG1, ERICH4, CA5A, GLB1L3, MOGAT3, NR1I3, RP11-382D8.5, MARVELD3, CYP4F8, ZBTB8B, AP4S1, RBM22P2,
TSPAN10, RP11-111M22.2, ZNG1E, COLEC12, ZNF382, CACNA1A, STMND1, CHST6, RILPL1, PCDHA4, PLPP2, TLCD2, ZNF547, HAMP, DACT3, RIMS2, MOBP, ITIH5, ZNF713, ZFP14, ADAMTS4, RPP14, FBXO48, SLC14A2, C5AR2,
ZNF793, CHST5, P2RX5-TAX1BP3, GHR, IYD, AC110926.4, C2orf92, ARPIN, CFAP20DC, HCAR1, MFSD8, AC073065.3, BCAS4, SLITRK2, NOS1, SLC1A6, DENND2A, TSLIG3C, KIR3DX1, GGT6, PCDHB1, ZFR2, KCNH6, RP13-130D24.1, CATSPERG,
AC156455.2, RAD51D, PDE4C, TPTEP1, ZNF774, PRLHR, PKD1L2, WDPCP, EML1, ZNF843, TMEM266, LIPG, ATP6V0D2, SAMD5, RP11-583F2.1, TCF23, LRCH3, TRIM4, SHISAL2A, MYO15A, PTPN3, WDR17, DENND2C, C4orf36, DRAXIN,
TMPRSS7, FBXO27, USHBP1, OLA1P3, SBK1, RP11-705C15.2, PLA2G4C, PDE6A, SHISA9, SYP, MDS2, SH2D3A, ABO, BMPR1A, TACC2, PCDHA9, NPFFR1, ARHGAP28, CTD-2245F17.3, CYP2B7P, SALL4P7, ANKRD20A11P, SLC28A2, KCNJ6, FGF13,
SLC60A2, FITM2, BNIP3P28, ZNF556, EMP2, CAMK2B, CYB5A, HMGB1P39, ZNF519, TFAP4, MYH7B, NUGGC, MGAT4C, OTUD7B, SOX13, ADGRF1, RIPPLY3, ARL10, RP11-286N22.8, SLC24A2, PLXDC1, GREB1, SLC29A4, GPR155, ZNF114,
ZBTB8A, ESR1, ZNF483, GSDMA, WTIP, TIPE3, GJC1, FUT2, GALR1, A1BG, RNF207, C8orf34, HTN1, CTRC, GRAMD4P3, OPRD1, ACSM2B, MIR9-1HG, GABRG3, CHD8, CPT1C, SCN3B, ZFP42, VSTM4, CA6,
GPAA1P1, CFAP74, ANKS1B, IFT22, CFAP69, PRKN, GPAA1P2, HAP1, CYP3A43, DMWD, MS4A10, KSR2, KCNK6, RP11-359P18.8, CCDC30, MAS1, RPLP0P2, GTF2IRD2, DSG3, SCIN, MRPS17P1, MOCS3, WNT9B, KLC3, SLC51A,
PGBD5, EFCAB12, ONECUT3, SLC4A8, COL27A1, AC005086.3, AC005682.6, C3orf70, C15orf40, RP11-500M10.1, ZNF506, CDKL5, CCNB3P1, YWHAQP5, SYNPO2L, IGHVII-30-43, ANKS4B, FER1L4, PCDHA10, AC016712.1, PNLIPP1, GTF2IRD1, ZNF850, HERC2P8, MFN1,
EYS, ETFBKMT, RP11-307A17.2, TNFRSF9, NMNAT1, IL9RP4, ST8SIA1, CASR, STAP2, KCNG4, HERC2P5, NUPR1, MAPT, EFCAB3, AACS, MT1HL1, RP1-202I21.3, RP11-564H18.1, PROM2, CNDP1, CTB-147N14.7, SPIRE2, CYP3A137P, AC010154.2, AC137527.2,
RP5-1193P9.2, RP11-529J17.5, RP11-153F5.2, IGHVII-62-1, RP11-17E15.1, FXYD6P3, RP11-627K11.5, AC005042.1, AC006499.9, AC007322.5, AC008622.1, AC008641.1, AC011380.1, AC012363.1, AC016734.1, AC018902.1, AC022210.1, AC026449.1, AC055866.1, AC069499.1, AC073130.2, AC091304.1, AC098784.1, AC104581.1, AC105009.1,
AC126407.1, AL049872.1, AL138751.1, AL158839.1, AL356135.1, AP001888.1, CR759815.1, CR847794.1, CT476828.15, CT476828.7, CT476828.8, CTD-2031P19.4, GU182354.5, GU182358.3, HCG19P, IGHD1-1, IGHD1-14, IGHD1-20, IGHD1-26, IGHD1-7, IGHD1OR15-1A, IGHD1OR15-1B, IGHD2-21, IGHD4-11, IGHD4-17
